Organism: Homo sapiens
Source: Enrichr library Rare Diseases AutoRIF Gene Lists
Set type: genes associated with a disease
Resource: https://amp.pharm.mssm.edu/geneshot/

Genes (103):
IL10, FAS, TLR2, RIGI, ICAM1, ANG, SMS, TANK, LGALS9, CAPS, GAPDH, C3, IL18, CASP3, MIF, STAR, CD209, VIT, FST, GPI, IRF3, CASP1, MAL, SRI, ARC,
RHO, BCR, CXCL10, DROSHA, GAL, ABO, SRC, F2, TLE5, SARS1, CD46, MSN, IRF7, AFM, NFE2L2, IDS, PLCE1, HMOX1, CHIA, POR, OAS1, IFIH1, C2, TNF, KY,
HLA-A, CD14, HP, CAD, HLA-DRB1, C6, NPS, CD86, IFNG, HLA-B, CCL2, APP, CD4, DBT, CCR5, FURIN, IFITM3, XRN1, LUM, STAT2, CLEC5A, GAN, IL17C, DDT, TLR7,
POLE, PRNT, ITCH, STAT1, KIT, AXL, NLRP3, BAD, OAS3, TLR4, CD38, MAVS, TLR3, IL6, MICB, REN, ACE, SPR, CPE, MIP, MARCO, AGA, CCL5, CRP, PALM,
ICAM3, CIC, KDR

Set: Dengue fever
